Organism: Escherichia coli K-12
Source: Gene Ontology annotations
Aspect: molecular function
Evidence codes: IBA biological aspect of ancestor; IDA direct assay; IEA electronic annotation

Genes annotated directly (2):
- ebgA (evolved beta-D-galactosidase subunit alpha): enables, IEA; IBA
- lacZ: enables, IDA PMID:14304855; IEA; IBA

GO term: beta-galactosidase activity
Catalysis of the hydrolysis of terminal, non-reducing beta-D-galactose residues in beta-D-galactosides.
Identifier: GO:0004565
Parent terms: is a galactosidase activity
